Organism: Mus musculus
Source: RegNetwork

Targets (117):
Arl15, Kcnj8, Acad9, Tceal5, Ccdc120, Prkcz, Lclat1, Arhgef9, Usp3, Fancl, Sap30, Miip, Fgd2, Map7d1, Plac8, 8030474K03Rik, Txndc12, Kcna2, Il36rn, Adamts18, Pex7, Ssh3, Kcnd3, Mup2, Mup11,
Mthfd2, Gnpda1, Wfdc6a, Vps28, Usf2, Abhd6, Wfdc6b, Deup1, Trmt11, Cebpa, Scnn1g, Semg1, Ppp6r1, Ociad1, Otx2, Kcnab3, Taf3, Nkrf, Fbxl19, Dmac1, Akap7, Senp1, Mb21d2, Shprh, Dnaja3,
Ccdc47, Zbtb3, Mpz, Afg1l, Pef1, Rnf20, Fut8, Pear1, Adamts1, Arl13a, Mup1, Hbs1l, Nagk, Rgs16, Ptprk, Eif4ebp2, Plcl2, Cdk4, Nfyc, Dpy19l3, Rnaset2b, Gdap1l1, Ctsk, Axl, Casc3,
Arhgef3, Asb1, Dip2b, Lamtor5, Gjd2, Abhd17b, Rpain, Rara, Cxxc5, Pank2, Adm, Opalin, Gabra1, Abhd17a, 4930503L19Rik, Dcaf11, Nkx2-3, Wasf3, Lrrfip2, Arid4a, Homer1, Fbxl14, Sltm, Tcl1, Itga4,
Ctsa, Ezr, Dlc1, Pinlyp, Map3k9, Celsr2, Axin2, Flot1, Phactr2, Ssx2ip, Npy5r, Rab28, Rhod, Rab33b, Mtcp1, Mras, C330018D20Rik

Regulator: mmu-miR-678 (microRNA 678)
